Pteronotus personatus: curated Gene Ontology annotations
Source: UniProt-GOA
Evidence codes: ISS sequence or structural similarity

mitochondrial inner membrane (cellular component, GO:0005743)
- MT-CYB (Cytochrome b): located in, ISS
